# subtelomeric heterochromatin formation

Organism: Xenopus tropicalis
Source: Gene Ontology annotations
Aspect: biological process
Evidence codes: IBA biological aspect of ancestor; IEA electronic annotation

The compaction of chromatin into heterochromatin at the subtelomeric region.

Genes annotated directly (3):
- dot1l (DOT1-like histone H3K79 methyltransferase): involved in, IBA
- hat1 (histone acetyltransferase 1): acts upstream of or within, IEA
- sirt1 (sirtuin 1): involved in, IBA

Identifier: GO:0031509
Synonyms: chromatin silencing at telomere; heterochromatic silencing at telomere; subtelomeric heterochromatin assembly; subtelomeric silencing; telomere chromatin silencing; Telomere Position Effect
Parent terms: is a constitutive heterochromatin formation
